negative regulation of cell cycle G1/S phase transition
Rattus norvegicus, Gene Ontology annotations

Any signaling pathway that decreases or inhibits the activity of a cell cycle cyclin-dependent protein kinase to modulate the switch from G1 phase to S phase of the cell cycle.

Identifier: GO:1902807
Synonyms: down regulation of cell cycle G1/S phase transition; down-regulation of cell cycle G1/S phase transition; downregulation of cell cycle G1/S phase transition
Parent terms: is a negative regulation of cell cycle phase transition; is a regulation of cell cycle G1/S phase transition
Regulates: negatively regulates cell cycle G1/S phase transition
Child terms with annotated genes: negative regulation of G1/S transition of mitotic cell cycle (70)
Aspect: biological process
Evidence codes: IDA direct assay; IEA electronic annotation; IMP mutant phenotype; ISO sequence orthology; ISS sequence or structural similarity

Genes annotated directly (5):
- Apbb1 (amyloid beta precursor protein binding family B member 1): involved in, IDA (occurs in fibroblast; occurs in adrenal medulla chromaffin cell) PMID:12089154
- Apc (APC regulator of WNT signaling pathway): involved in, ISS; ISO
- Cdkn2b (cyclin-dependent kinase inhibitor 2B): involved in, IMP PMID:26526028
- Cdkn2d (cyclin dependent kinase inhibitor 2D): acts upstream of or within, ISO | involved in, IEA
- Men1 (menin 1): involved in, IMP PMID:15054094

Genes annotated directly: involved in, ISO (9):
- Mir873 (microRNA 873)
- Susd2 (sushi domain containing 2)
- Pten (phosphatase and tensin homolog)
- Mir26a1 (microRNA 26a-1)
- Mir10a (microRNA 10a)
- Sox2 (SRY-box transcription factor 2)
- Mir503-2 (microRNA mir-503-2)
- Mir503 (microRNA 503)
- Gpr15lg (G protein-coupled receptor 15 ligand)

Further genes annotated to more specific terms (65):
Fbxo7, Muc1, Jade1, Btn2a2, Acvr1, Trex1, Dcun1d3, Fbxo31, E2f7, Crlf3, Gigyf2, Tp53, Ccl2, Rbl1, Fhl1, Slfn9, Mir137, Rfwd3, Ctdsp2, Dgkz, Mir30c1, Prkdc, Sde2, Rpa2, Gjc2,
Ctdsp1, Zfp655, Mir29b-3, Cdc73, Rb1, Mir29a, Cdk2ap2, Mir29b2, Mir193a, Ppp2r3b, Mir16-2, Gpnmb, Rps27l, Mir451a, Cdkn1a, Mir26b, Plk3, Dact1, Wac, Klf4, Triap1, Cacnb4, Mir30c2, Mir29b1, Ezh2,
Myo16, Ccnd1, Rbl2, Brd7, Fam107a, Ctdspl, Prmt2, Zc3h12d, Bcl2, Kank2, Dlg1, Mir15b, Cdkn1b, Haspin, Inhba
